Organism: Drosophila melanogaster
Source: FlyEnrichr library GO Biological Process 2018
Set type: genes annotated to a Gene Ontology biological process

Genes (38):
alpha-Man-IIa, alpha-Man-IIb, bw, ca, car, cd, cl, cm, cn, Cnx99A, DhpD, dor, EMC3, fdl, g, Hexo1, Hn, kar, lt, mal, ninaA, ninaB, ninaD, or, p,
PAPLA1, pinta, Rab32, rb, rdhB, roh, santa-maria, se, st, v, w, Xport-A, z

Gene list: eye pigment biosynthetic process (GO:0006726)
